# photoreceptor disc membrane

Organism: Homo sapiens
Source: miEAA, miRPathDB GO Cellular component mature

microRNAs (1):
- hsa-miR-1287-5p
